Organism: Escherichia coli K-12
Source: Gene Ontology annotations
Aspect: molecular function
Evidence codes: EXP inferred from experiment; IBA biological aspect of ancestor; IDA direct assay; IEA electronic annotation; IMP mutant phenotype

Genes annotated directly (2):
- uspG (universal stress protein G): enables, IDA PMID:16460009
- adk: enables, EXP PMID:10398370; IMP PMID:166976; IDA PMID:6311616; IEA; 1 more

GO term: AMP kinase activity
Catalysis of the reaction: ATP + AMP = 2 ADP.
Identifier: GO:0004017
Synonyms: adenylate kinase activity
Parent terms: is a nucleoside monophosphate kinase activity
